Organism: Mus musculus
Source: miEAA, NPInter mature

microRNAs (3):
mmu-miR-1941-3p, mmu-miR-1190, mmu-miR-216a-5p

microRNA set: Serbp1
